Compound: 2,3-Dichloro-1,4-naphthoquinone
Species: Homo sapiens
Database: DSigDB
Evidence: PubChem bioassay activity

Targets (8):
- AR (androgen receptor): Potency 4.8706 uM; AR Potency (uM) 6.13171 uM; AR Potency (uM) 6.35221 uM; Potency 7.6959 uM
- AHR (aryl hydrocarbon receptor): AhR Potency (uM) 3.18365 uM; AhR Potency (uM) 6.3716 uM; Potency 10.8707 uM; Potency 17.2815 uM
- ESR1 (estrogen receptor 1): Potency 30.7314 uM; ER Potency (uM) 45.1075 uM; ER Potency (uM) 52.4314 uM; Potency 54.4827 uM
- NFE2L2 (NFE2 like bZIP transcription factor 2): Potency 2.7306 uM
- CYP19A1 (cytochrome P450 family 19 subfamily A member 1): Potency 2.1756 uM; Potency 3.8571 uM
- PPME1 (protein phosphatase methylesterase 1)
- NR1H4 (nuclear receptor subfamily 1 group H member 4)
- HSPB1 (heat shock protein family B (small) member 1): Ratio Potency (uM) 42.0033 uM
